Organism: Rattus norvegicus
Source: Gene Ontology annotations
Aspect: biological process
Evidence codes: IEA electronic annotation; ISO sequence orthology

Genes annotated directly (2):
- Mul1 (mitochondrial E3 ubiquitin protein ligase 1): involved in, IEA; ISO
- Tmem102 (transmembrane protein 102): involved in, IEA; ISO

Further genes annotated to more specific terms (20):
Lrrk2 Gsk3b Tmem14a Ier3 Slc25a5 Siva1 Zfp13 Hip1r Atp5if1 Bok Mpv17l Gsk3a Slc35f6 Bak1 Acaa2 Bcl2l1 Hspa1a Gclc Ckmt1 Hspa1b

GO term: regulation of mitochondrial outer membrane permeabilization involved in apoptotic signaling pathway
Any process that modulates the frequency, rate or extent of mitochondrial outer membrane permeabilization involved in apoptotic signaling pathway.
Identifier: GO:1901028
Synonyms: regulation of MOMP
Parent terms: is a regulation of mitochondrion organization; is a regulation of mitochondrial membrane permeability; is a regulation of transport
Regulates: regulates mitochondrial outer membrane permeabilization
Child terms with annotated genes: negative regulation of mitochondrial outer membrane permeabilization involved in apoptotic signaling pathway (13); positive regulation of mitochondrial outer membrane permeabilization involved in apoptotic signaling pathway (8)
